Organism: Sus scrofa
Source: Gene Ontology annotations
Aspect: biological process
Evidence codes: IBA biological aspect of ancestor; IEA electronic annotation

Genes annotated directly (1):
- NPM1 (nucleophosmin 1): involved in, IBA

Genes annotated directly: involved in, IEA (13):
CEP120, CEP131, CHMP1A, CHMP2A, CHMP2B, CHMP5, CHORDC1, FBXW5, GEN1, NAT10, PKHD1, VPS4B, XRCC3

Further genes annotated to more specific terms (20):
SPICE1, CENATAC, NUP62, ROCK2, CEP76, CPAP, PPP1R35, POC1B, ALMS1, CDK5RAP2, CCNF, KAT2B, KAT2A, STIL, SASS6, C14H10orf90, RBM14, SAXO6, CCDC15, CEP295

GO term: regulation of centrosome duplication
Any process that modulates the frequency, rate or extent of centrosome duplication. Centrosome duplication is the replication of a centrosome, a structure comprised of a pair of centrioles and peri-centriolar material from which a microtubule spindle apparatus is organized.
Identifier: GO:0010824
Parent terms: is a regulation of centrosome cycle
Regulates: regulates centrosome duplication
Child terms with annotated genes: positive regulation of centrosome duplication (3); negative regulation of centrosome duplication (8); regulation of centriole replication (20)
